Organism: Canis lupus familiaris
Source: Gene Ontology annotations
Aspect: molecular function
Evidence codes: IEA electronic annotation

Genes annotated directly: enables, IEA (5):
- CALHM1 (calcium homeostasis modulator 1)
- CALHM3 (calcium homeostasis modulator 3)
- KCNQ2
- KCNQ3
- PKD2 (polycystin 2, transient receptor potential cation channel)

Further genes annotated to more specific terms (153):
A0A8I3N421, A0A8I3NFJ8, A0A8I3NLF3, A0A8I3P4I4, A0A8I3PKJ5, A0A8I3PYI8, A0A8I3RPF5, CACHD1, CACNA1A, CACNA1B, CACNA1C, CACNA1D, CACNA1E, CACNA1F, CACNA1G, CACNA1H, CACNA1I, CACNA1S, CACNA2D1, CACNA2D2, CACNA2D3, CACNA2D4, CACNB1, CACNB2, CACNB3,
CACNB4, CACNG1, CACNG2, CACNG3, CACNG4, CACNG5, CACNG7, CACNG8, CATSPER1, CATSPER2, CATSPER3, CATSPER4, CLCN1, CLCN2, CLCN3, CLCN4, CLCN5, CLCN6, CLCNK, CNGA4, GPR89A, GRIN1, GRIN2A, GRIN2B, GRIN2C,
GRIN2D, GRIN3A, GRIN3B, GRM7, HCN1, HCN2, HCN3, HCN4, HVCN1, KCNA1, KCNA10, KCNA2, KCNA3, KCNA4, KCNA5, KCNA6, KCNA7, KCNAB1, KCNAB2, KCNAB3, KCNB1, KCNB2, KCNC1, KCNC2, KCNC3,
KCNC4, KCND1, KCND2, KCND3, KCNE2, KCNE3, KCNE5, KCNF1, KCNG1, KCNG3, KCNG4, KCNH1, KCNH2, KCNH3, KCNH4, KCNH5, KCNH6, KCNH7, KCNH8, KCNIP2, KCNJ1, KCNJ10, KCNJ11, KCNJ12, KCNJ13,
KCNJ14, KCNJ15, KCNJ16, KCNJ2, KCNJ3, KCNJ6, KCNJ8, KCNJ9, KCNK1, KCNK10, KCNK12, KCNK13, KCNK15, KCNK16, KCNK17, KCNK18, KCNK3, KCNK4, KCNK5, KCNK6, KCNK7, KCNK9, KCNMA1, KCNN3, KCNQ1,
KCNQ4, KCNQ5, KCNS1, KCNS2, KCNS3, KCNT1, KCNT2, KCNV1, KCNV2, LOC102152873, LRRC26, LRRC52, LRRC55, NRROS, RYR1, SCN1A, SCN2B, SLC17A3, SNAP25, TMC1, TMC2, TMC4, TMEM87A, TPCN2, TSPOAP1,
VDAC1, VDAC2, VDAC3

GO term: voltage-gated monoatomic ion channel activity
Enables the transmembrane transfer of an ion by a voltage-gated channel. An ion is an atom or group of atoms carrying an electric charge by virtue of having gained or lost one or more electrons. A voltage-gated channel is a channel whose open state is dependent on the voltage across the membrane in which it is embedded.
Identifier: GO:0005244
Synonyms: voltage gated ion channel activity; voltage-dependent ion channel activity
Parent terms: is a monoatomic ion channel activity; is a voltage-gated channel activity
Child terms with annotated genes: NMDA glutamate receptor activity (7); voltage-gated monoatomic anion channel activity (18); voltage-gated monoatomic cation channel activity (131); voltage-gated monoatomic ion channel activity involved in regulation of presynaptic membrane potential (4); voltage-gated monoatomic ion channel activity involved in regulation of postsynaptic membrane potential (2)
